Organism: Homo sapiens
Source: miEAA, miRTarBase mature

microRNAs (67):
- hsa-miR-2110
- hsa-miR-3944-5p
- hsa-miR-548p
- hsa-miR-9500
- hsa-miR-92a-2-5p
- hsa-miR-498-5p
- hsa-miR-143-5p
- hsa-miR-6780b-5p
- hsa-miR-8075
- hsa-miR-3714
- hsa-miR-6822-5p
- hsa-miR-4716-3p
- hsa-miR-6798-5p
- hsa-miR-506-3p
- hsa-miR-1249-5p
- hsa-miR-6716-5p
- hsa-miR-4739
- hsa-miR-6825-5p
- hsa-miR-615-3p
- hsa-miR-4723-5p
- hsa-miR-186-5p
- hsa-miR-93-3p
- hsa-miR-24-3p
- hsa-miR-6883-5p
- hsa-miR-4271
- hsa-miR-6750-5p
- hsa-miR-1909-3p
- hsa-miR-4756-5p
- hsa-miR-6134
- hsa-miR-4649-5p
- hsa-miR-5584-5p
- hsa-miR-5692a
- hsa-miR-331-3p
- hsa-miR-128-3p
- hsa-miR-6722-3p
- hsa-miR-6851-5p
- hsa-miR-613
- hsa-miR-4728-5p
- hsa-miR-3689d
- hsa-miR-7111-5p
- hsa-miR-1321
- hsa-miR-6089
- hsa-miR-4747-5p
- hsa-miR-491-5p
- hsa-miR-4725-3p
- hsa-miR-149-3p
- hsa-miR-6794-5p
- hsa-miR-3162-5p
- hsa-miR-6760-5p
- hsa-miR-6870-5p
- hsa-miR-6797-5p
- hsa-miR-7847-3p
- hsa-miR-206
- hsa-miR-6836-5p
- hsa-miR-5196-5p
- hsa-miR-151a-5p
- hsa-miR-124-3p
- hsa-miR-1-3p
- hsa-miR-151b
- hsa-miR-185-5p
- hsa-miR-6132
- hsa-miR-6826-3p
- hsa-miR-4695-5p
- hsa-miR-5698
- hsa-miR-6729-5p
- hsa-miR-6785-5p
- hsa-miR-3910

microRNA set: STK35
